Organism: Rattus norvegicus
Source: Rat Genome Database disease ontology annotations
Evidence codes: ISO sequence orthology; ISS sequence or structural similarity

Genes annotated directly (7):
- Cbs (cystathionine beta synthase): ISO from CTD; ISO from OMIM; ISO from ClinVar PMID:10215408; 2 more
- Fbn1 (fibrillin 1): ISO from ClinVar PMID:17253931
- Krtap10-1 (keratin associated protein 10-1): ISO from ClinVar PMID:10338090
- Mmadhc (metabolism of cobalamin associated D): ISO from ClinVar PMID:18385497
- Mtr (5-methyltetrahydrofolate-homocysteine methyltransferase): ISO from ClinVar PMID:12068375
- Mtrr (5-methyltetrahydrofolate-homocysteine methyltransferase reductase): ISO from CTD PMID:12555939; ISO PMID:15714522
- Pkhd1 (PKHD1 ciliary IPT domain containing fibrocystin/polyductin): ISO from ClinVar PMID:25741868

Further genes annotated to more specific terms (13):
- Abcd4 (ATP binding cassette subfamily D member 4)
- Gfap (glial fibrillary acidic protein)
- Hcfc1 (host cell factor C1)
- Lmbrd1 (LMBR1 domain containing 1)
- Mmachc (metabolism of cobalamin associated C)
- Mthfr (methylenetetrahydrofolate reductase)
- Per3 (period circadian regulator 3)
- Polg (DNA polymerase gamma, catalytic subunit)
- Prdx1 (peroxiredoxin 1)
- Snrnp200 (small nuclear ribonucleoprotein U5 subunit 200)
- Tbce (tubulin folding cofactor E)
- Thap11 (THAP domain containing 11)
- Tsen54 (tRNA splicing endonuclease subunit 54)

Disease: homocystinuria
An amino acid metabolic disorder that involves an accumulation of homocysteine in the serum and an increased excretion of homocysteine in the urine.
Identifier: DOID:9263
Synonyms: CBS Deficiencies; CBS Deficiency; CBS-RELATED CONDITION; CLASSIC HOMOCYSTINURIA; Cystathionine Beta Synthase Deficiency; Cystathionine beta Synthase Deficiency Disease
Parent terms: is a connective tissue disease; is a Metabolic Brain Diseases, Inborn; is a amino acid metabolic disorder; is a hyperhomocysteinemia
Child terms with annotated genes: Methylenetetrahydrofolate Reductase Deficiency (5); Homocystinuria, Pyridoxine-Responsive (1); Methylmalonic Aciduria and Homocystinuria (9); Homocystinuria-Megaloblastic Anemia (4)
